Experiment (factor, PMID, method, cell type, species): POU5F1 18700969 CHIPCHIP MESC MOUSE
Species: Mus musculus (genes given as human orthologs)
Database: ChEA3, literature ChIP-seq library
Content: genes bound by the factor in one published ChIP-seq study

Putative targets (376):
CLDN4, ARHGAP1, SESN3, TXNIP, PTTG1IP, SGCE, COBL, MTSS1, PRPS1, RPL27, AGER, HMGA2, CYB561A3, NFATC4, MEF2D, EMB, PDK1, ERAS, CDX2, IFT81, PTCH2, HCK, ATP9A, IER3, DUSP10,
HK2, FBXO27, SH3BP4, ANXA7, ATP5MC2, SGK1, TCF3, KCTD9, RPIA, PPP2R5C, H3C7, IPMK, L3MBTL2, TULP2, PIPOX, PDGFA, MYO1C, ARMCX1, TGFBR2, GNAS, ALOX5AP, CAMKV, IER2, FLOT2, PDLIM1,
DPP4, KDM6B, RLBP1, CPT1C, CDCA7, TCEA3, GJA1, PTGIS, KCNK5, MSH6, SWAP70, SPRY4, CORO2A, RPAP1, H3C8, ANKMY2, TLN1, SCARB2, CKB, SLC25A1, SLC23A2, BRWD1, ULK1, TMC6, KIT,
CDC50B, CBY1, SLC7A3, NR0B1, PDLIM7, PLIN2, NGFR, AK3, ATF7IP, HLTF, BLCAP, LEFTY1, HEXB, PIK3R3, SEPHS1, MRPL36, STAG1, PACSIN1, DNPEP, S1PR2, SLC12A4, PIGO, ANP32A, TNIP2, QPRT,
EPHA2, SLC39A14, IL10, TRIM13, SLC8B1, HMGN5, FUT9, DPF3, LRRC27, PCDHGB5, CARD10, SNURF, SLC6A15, BCOR, GSTP1, PALM2AKAP2, MAGI3, PMAIP1, LZTS2, MSX2, PGAM1, BZW2, CLIC1, PHC1, USP46,
DUSP1, LACTB2, SERTAD2, SLC38A2, EPHX2, CREB3, TEX2, LRPAP1, LYN, GPC4, DLL1, SHROOM3, SH3GL1, PHF6, APH1A, CLNS1A, LY6E, MBTPS2, ID3, PARK7, PLAGL1, PDGFC, GLI1, PCDHGB7, RPS10,
DGCR8, CAMK1D, ESRRB, GABPA, CIDEA, MAP4K4, NEFL, STX1A, PFKP, H2AX, PRMT3, ENO1, RTEL1, FKBP4, SUOX, ATXN3, POLR1D, CDS2, HELB, ETV5, MAP2K6, TNFRSF19, MIF, OSTF1, ATP5PF,
CDK6, CLCN3, POU4F2, TXNDC11, ETV1, PEG10, MTHFD2, TOR1B, SLC25A31, PSAT1, PITX2, H3C1, TCL1A, LPAR6, GNG3, ACTR3B, PRSS50, ELF3, ZMYM1, H3C3, SET, TOR2A, AGO1, STARD7, PLIN3,
TM9SF3, PGA5, PHLDA1, SH3BGRL3, FZD5, IGF2BP3, SFRP1, CAPNS1, LIMS1, GSTA4, YAP1, DNAJC14, NQO2, SUPV3L1, STAT4, SLC2A1, CLP1, AKAP12, IFITM1, LPP, GEMIN7, GAS2L1, WWTR1, DPPA3, PRMT8,
RIF1, PCDHGA11, PCSK1N, TEX19, AMHR2, SLCO4A1, SALL4, CLTC, ACYP2, VAV3, PLD3, POLD3, A4GALT, IFI30, IGSF8, EXOSC5, SOX2, PCYT1B, SNRPN, SLC35A4, RIGI, PURA, PCGF6, PRDX6, CWF19L2,
SBK1, GPA33, ASCL2, GLO1, IL17RD, ACP6, SHISA5, KIF18A, GPD2, COMMD3, LRRC2, DUSP6, DAB1, IGFBP2, UTF1, PPHLN1, RLIM, CRIPTO, ID2, PCDHGA10, RAB3IL1, DCXR, GPRC5C, BCL11A, FOS,
NAT2, LIN28A, SPC24, REST, SPRY2, MKRN1, EPS8L2, UPP1, DST, IRX2, HSD17B11, CCND1, GEMIN5, PCDHGB6, GBA1, COPZ2, TMSB4X, DPYS, NFATC2IP, NDUFS6, MXI1, FNTB, NUMA1, SH3GL2, NOTCH4,
H1-2, OTX2, FGD1, GDF3, HSPB1, POLR1H, PA2G4, PTGES, GADD45G, RAB5A, STMN3, CMTM8, PARP1, SPRED1, CBX1, MFAP3, SNAI1, MRPL52, IFITM2, PCDHGC4, AHCY, CUEDC2, SUMO3, THY1, PHTF2,
EBF1, RCOR1, ZFAND1, TIMM17B, MLLT6, MAP2K5, RNF125, DNMT3L, DAB2, PKN1, FOXD3, TMEM47, IRF6, TIMM10, NDUFB3, MRPL13, ALG8, DIDO1, POU2F1, MARS1, NNAT, NIBAN1, FASN, PTCH1, PAX6,
SRR, RPL7L1, GCNT2, TBC1D13, ADAM9, SLC12A7, SMARCD1, PPP2R2C, SPP1, STMN2, TP53, LIPG, GJB3, MYO18A, TRIM28, PCDHGA6, PPARG, ZDHHC6, PCDHGA9, RAB4A, SELENOP, KLHL5, PMM2, ACKR3, TLE4,
MTHFD1L
